positive regulation of epithelial cell migration
Homo sapiens, Harmonizome dataset GO Biological Process Annotations 2015

Any process that activates or increases the frequency, rate or extent of epithelial cell migration. (Gene Ontology, GO_0010634)

Link: http://amigo.geneontology.org/amigo/term/GO:0010634
Set type: biological process

Genes (87):
ITGA3, MET, VIL1, TEK, TAC1, IFNG, FGF10, THBS1, ANGPT4, EPB41L5, TGFB1, SASH1, ANXA3, GLIPR2, PTK2B, ADGRA2, ITGA2, SRPX2, FGF16, PPM1F, GATA3, AQP1, WNT5A, NRP1, BCAR1,
FOXC2, HIF1A, SPARC, VEGFA, SOX9, HDAC6, PRKD1, PROX1, CRIPTO, VEGFC, BMP4, MMP9, PDCD6, SCARB1, RAB25, PLCG1, BCAS3, ETS1, RAB11A, PRKCA, FOXP1, WNT7A, TGFBR2, EDN1, PRKD2,
NRP2, PDGFB, AGT, HDAC9, ANGPT1, HBEGF, ADAM9, CAPN7, ZNF580, HDAC7, CIB1, MAPK14, GPLD1, BMPR2, CTSH, RREB1, PRKCE, SEMA5A, AAMP, CCBE1, FLT4, AMOTL1, FGF18, INSL3, FGF7,
AKT1, FGF2, TACR1, PTGS2, TGFB2, ITGB3, ITGB1BP1, KDR, HSPB1, HYAL1, ALOX12, PFN1
